SMARCA1 (Homo sapiens): relations recorded in MSigDB transcription factor motif sets

SMARCA1 has its expression controlled by ATF4; CEBPB; E2F1; E4F1; ESR1; ESRRA; GABPA; GABPB2; LEF1; MAF; MAZ; MYOD1; NF1; NKX2-1; PAX4; REPIN1; SMAD1; SP1; STAT1; TAL1; TCF3; TFAP4; ZEB1.